Gene list: regulation of transferase activity
Species: Homo sapiens
Database: Harmonizome dataset GO Biological Process Annotations 2023
Description: Any process that modulates the frequency, rate or extent of transferase activity, the catalysis of the transfer of a group, e.g. a methyl group, glycosyl group, acyl group, phosphorus-containing, or other groups, from one compound (generally regarded as the donor) to another compound (generally regarded as the acceptor). Transferase is the systematic name for any enzyme of EC class 2. (Gene Ontology, GO_0051338)
Link: http://amigo.geneontology.org/amigo/term/GO_0051338
Set type: biological process
Association: gene-biological process associations from curated gene annotations
Measurement: association by literature curation

Genes (22):
ATM, BAG5, EMP2, FEM1A, FEM1B, HMBOX1, HPF1, JMJD8, KAT2B, LDB1, LDB2, LOC101929977, NABP2, NLRC5, PARP4, PINX1, PPP1R3F, PUM3, SLAMF8, SMG6, SPINDOC, SPTSSB
